FOXI2 (forkhead box I2)
Homo sapiens, ChEA3 tissue library, brain

Content: genes co-expressed with the factor in samples of this tissue

Co-expressed genes (300):
RP11-605F14.2, HNRNPH1P2, RP11-266L9.4, RP11-434D2.11, RP11-185N2.1, CMB9-14B22.1, RP11-453D16.2, RP11-794P6.2, RP11-42D20.1, SLAMF9, GOLGA2P1, GARIN6, AC084121.17, RP11-286H14.4, RP11-126O22.4, AP000662.9, MYOCD, CTD-2552B11.3, WBP1LP2, XRCC6, USP17L18, SOD1P3, ACER2, RPL5P28, RP11-972P1.8,
NOX3, RP5-1099C19.2, BTN3A2, USP17L19, TRPV5, USP17L21, VN1R66P, WASF2, TRIM26BP, HCST, RP4-814D15.1, ZNF57, PPP1R3A, VN1R8P, RP11-55J15.2, PLS1, AQP10, RP5-964H19.2, CLEC1B, UBTFL1, U40455.1, PAQR5, DMRTB1, RP4-789D17.4, CIAO2AP1,
CTD-2158P22.1, RP11-79P5.3, ZNF317, IGHV3-21, CH507-396I9.7, RP11-73B2.6, RP11-184C23.4, SAXO1, AC003080.4, CSPG4P13, FRG2B, RPS6P7, INTS14, CYP2C19, NDUFA5P4, AC013404.1, DAW1, RP11-950K24.2, MUC2, MYADML, RNF43, RP11-368M16.6, RP11-178C3.8, NAALADL1, KLLN,
CH17-270A2.2, TNFSF13B, RGS18, SLC1A7, CFAP53, SPX, ZNF302, GXYLT2, RP11-252O18.3, GZMK, RP11-329J18.4, PLEKHA3, HNRNPA1P71, RPS26P28, SP6, RP11-611L7.2, REXO1L6P, GUCY2C, COX4I2, OR51A8P, RPL7AP33, SPATA31D2P, CNKSR1, CT45A6, OR6A2,
RP11-116O11.2, RP11-79L9.2, ARFGEF2, ARHGAP28, NANOGP2, KLRC3, CORO7-PAM16, CNN2P1, RP11-468E2.1, BOLA2P2, AC066615.1, LRRC52, RPL7AP61, AC005559.3, RP11-544A12.5, RP11-152F13.10, RP1-69B13.2, RP11-10D7.5, QRSL1P1, GS1-309P15.4, USP17L17, RP11-346E8.1, RP11-707M1.7, GBP1P1, AC127070.1,
SPG7, LIPF, CTD-2207O23.10, RARS1, CTD-2521M24.10, H3P38, MAN2B2, ABCA12, NOC2LP1, RP11-141P6.1, PRMT6, RP11-703I16.3, RP11-157F20.1, GKN1, MS4A2, CTD-2554C21.1, IRF2BPL, AC006116.13, MTRNR2L2, RP11-799D4.1, RP11-386D6.3, OTX1, TRAJ7, NPM1P51, TBC1D3P6,
RPS6KA6, RP11-334E6.2, MTCP1, RP11-20I23.3, SPDYE15, ATP5MFP3, RP13-580B18.2, SACK1E, RPL27AP, CDC42P5, ZNF414, RP4-633I8.3, SH2D1B, C1orf141, TUBA5P, NCR2, LPIN3, CIAPIN1P, HAUS5, MTND5P9, AC008810.1, AL135745.1, RP5-1092L12.2, METTL22, BLTP3A,
DAZ1, PRR9, CICP13, CTC-273B12.7, KERA, RPL29P30, RP11-109N23.5, ZNF786, RGS19, SEC31A, EFNA1, MARVELD2, SP100, RPS17P8, SLC25A32, ITGAX, RPL7, BROX, GS1-21A4.2, RP11-214J9.1, NTMT2, ST6GALNAC4P1, RPS15AP17, VDAC1P8, CTTNBP2NL,
FFAR2, DCAF12L2, CTAGE14P, OXCT2P1, RPL23AP48, RPL5P32, DNMT3A, DCAF13P1, MTMR12, SPDYE8, NPIPA2, QRSL1, JRKL, TTC7A, SPDYE9, GNA15, SLC4A1, AC002429.5, TVP23CP1, RTN4IP1, CTC-308K20.4, PCNPP5, RPS12P21, AC026954.6, RP11-83J16.3,
FCF1P2, AC114973.1, PRPSAP2, KCNJ15, RP11-358N4.3, CT45A3, KRT8P30, C10orf62, SENP3-EIF4A1, SPDYE11, CTD-3105H18.4, USP17L20, RP11-38O23.4, RP11-430L17.1, USP26, AC067940.1, PCDHGA10, AC006077.4, RP11-1217F2.9, RNF150, BCLAF1P1, RTCA, RP1-292B18.1, AC115115.4, FGF8,
RP11-354K4.1, COX18, NABP1, FBXL9P, TCAF1P1, C20orf173, LCMT2, SCAF8, USP27X, RRAS2, ANGPT2, RPL21P38, NPM1P23, ATP6V1G2-DDX39B, RPL4, NDUFS5P3, MYL6P2, PLEKHA4, ZNG1C, AC073072.7, AC109631.1, ABCD1, FAM178B, GPR62, DOK2,
RPS24P18, DNASE2B, RP11-45M22.4, AC006335.11, GAGE2E, PLIN4, OFCC1, NPC2, SYT6, FOXB2, PMS2P2, RNF113B, CENPCP1, CHADL, HES7, SOCS2, USH1C, EEF1A1P30, BNIP3P20, NOA1, AC006486.9, RUNX3, GMFB, AC129492.1, NINJ2
